positive regulation of MHC class II biosynthetic process
Homo sapiens, miEAA, miRPathDB GO Biological process mature

microRNAs (2):
- hsa-let-7c-5p
- hsa-miR-503-3p
